Adult-onset foveomacular vitelliform dystrophy
Homo sapiens, Orphanet rare diseases and associated genes

A rare, genetic, macular dystrophy characterized by blurred vision, metamorphopsia and mild visual impairment secondary to a slightly elevated, yellow, egg yolk-like lesion located in the foveal or parafoveal region.

Identifier: ORPHA:99000
Parent terms: is a Pattern dystrophy

Associated genes (4):
- BEST1 (bestrophin 1): disease-causing germline mutation(s), PMID:10854112
- IMPG1 (interphotoreceptor matrix proteoglycan 1): disease-causing germline mutation(s), PMID:23993198
- IMPG2 (interphotoreceptor matrix proteoglycan 2): disease-causing germline mutation(s), PMID:25085631
- PRPH2 (peripherin 2): disease-causing germline mutation(s), PMID:9338584 PMID:10854112
